Gene list: WP_ARYL_HYDROCARBON_RECEPTOR_PATHWAY
Species: Homo sapiens
Database: MSigDB 2026.2.Hs, WikiPathways
Description: Aryl hydrocarbon receptor pathway
Exact source: WP2873

Members (45):
- AIP (AHR interacting HSP90 co-chaperone)
- IL12A (interleukin 12A)
- ARNT (aryl hydrocarbon receptor nuclear translocator)
- IL1B (interleukin 1 beta)
- CYP1B1 (cytochrome P450 family 1 subfamily B member 1)
- NFE2L2 (NFE2 like bZIP transcription factor 2)
- AHR (aryl hydrocarbon receptor)
- IGFBP1 (insulin like growth factor binding protein 1)
- HSP90AA1 (heat shock protein 90 alpha family class A member 1)
- CES3 (carboxylesterase 3)
- CDKN1B (cyclin dependent kinase inhibitor 1B)
- TGFB1 (transforming growth factor beta 1)
- EP300 (EP300 lysine acetyltransferase)
- UGT1A9 (UDP glucuronosyltransferase family 1 member A9)
- CYP1A2 (cytochrome P450 family 1 subfamily A member 2)
- MGST1 (microsomal glutathione S-transferase 1)
- CDC37 (cell division cycle 37, HSP90 cochaperone)
- MYOF (myoferlin)
- POLK (DNA polymerase kappa)
- UGT1A7 (UDP glucuronosyltransferase family 1 member A7)
- UGT1A6 (UDP glucuronosyltransferase family 1 member A6)
- CAP2 (cyclase associated actin cytoskeleton regulatory protein 2)
- NCOA1 (nuclear receptor coactivator 1)
- IL12B (interleukin 12B)
- NQO1 (NAD(P)H quinone dehydrogenase 1)
- PTGES3 (prostaglandin E synthase 3)
- SLC7A5 (solute carrier family 7 member 5)
- ALDH3A1 (aldehyde dehydrogenase 3 family member A1)
- IL2 (interleukin 2)
- IL17B (interleukin 17B)
- GSTA2 (glutathione S-transferase alpha 2)
- EGFR (epidermal growth factor receptor)
- IFNG (interferon gamma)
- CYP1A1 (cytochrome P450 family 1 subfamily A member 1)
- UGT1A1 (UDP glucuronosyltransferase family 1 member A1)
- SRC (SRC proto-oncogene, non-receptor tyrosine kinase)
- JUN (Jun proto-oncogene, AP-1 transcription factor subunit)
- UGT1A4 (UDP glucuronosyltransferase family 1 member A4)
- BAX (BCL2 associated X, apoptosis regulator)
- AHRR (aryl hydrocarbon receptor repressor)
- JUND (JunD proto-oncogene, AP-1 transcription factor subunit)
- TNF (tumor necrosis factor)
- JUNB (JunB proto-oncogene, AP-1 transcription factor subunit)
- HES1 (hes family bHLH transcription factor 1)
- SERPINB2 (serpin family B member 2)
